Adrenoleukodystrophy, Neonatal
Homo sapiens, DisGeNET, curated associations

UMLS: C0282525
Class: Disease or Syndrome

Associated genes (15):
- PEX10 (peroxisomal biogenesis factor 10): score 0.52; GENOMICS_ENGLAND, ORPHANET; 0 papers
- PEX13 (peroxisomal biogenesis factor 13): score 0.51; GENOMICS_ENGLAND, ORPHANET; 0 papers
- PEX5 (peroxisomal biogenesis factor 5): score 0.51; GENOMICS_ENGLAND, ORPHANET; 0 papers
- PEX1 (peroxisomal biogenesis factor 1): score 0.50; GENOMICS_ENGLAND, ORPHANET; 0 papers
- PEX26 (peroxisomal biogenesis factor 26): score 0.50; GENOMICS_ENGLAND, ORPHANET; 0 papers
- HSD17B4 (hydroxysteroid 17-beta dehydrogenase 4): score 0.30; CTD; 2 papers
- PEX6 (peroxisomal biogenesis factor 6): score 0.30; ORPHANET; 0 papers
- PEX12 (peroxisomal biogenesis factor 12): score 0.30; ORPHANET; 0 papers
- PEX14 (peroxisomal biogenesis factor 14): score 0.30; ORPHANET; 0 papers
- PEX19 (peroxisomal biogenesis factor 19): score 0.30; ORPHANET; 0 papers
- PEX2 (peroxisomal biogenesis factor 2): score 0.30; ORPHANET; 0 papers
- PEX3 (peroxisomal biogenesis factor 3): score 0.30; ORPHANET; 0 papers
- PEX11B (peroxisomal biogenesis factor 11 beta): score 0.30; ORPHANET; 0 papers
- PEX16 (peroxisomal biogenesis factor 16): score 0.30; ORPHANET; 0 papers
- PIPOX (pipecolic acid and sarcosine oxidase): score 0.30; CTD; 1 papers
